PMC2817430 F1
Homo sapiens, Enrichr library PFOCR Pathways 2023

Study: PMC2817430
Set type: genes read from a pathway figure of a published paper
Resource: https://pfocr.wikipathways.org/

Genes (10):
- DHCR7 (7-dehydrocholesterol reductase)
- NSDHL (NAD(P) dependent 3-beta-hydroxysteroid dehydrogenase NSDHL)
- DHCR24 (24-dehydrocholesterol reductase)
- TCN1 (transcobalamin 1)
- LSS (lanosterol synthase)
- KLHL27 (kelch like family member 27)
- C5 (complement C5)
- TM7SF2 (transmembrane 7 superfamily member 2)
- ERG28 (ergosterol biosynthesis 28 homolog)
- EBP (EBP cholestenol delta-isomerase)
